Set: GOCC_ROD_PHOTORECEPTOR_DISC_MEMBRANE
Species: Homo sapiens
Database: MSigDB 2026.2.Hs, GO cellular component
Description: rod photoreceptor disc membrane
Exact source: GO:0120202

Members (11):
GUCY2D, RGS9BP, GNAT1, GUCY2F, GNB5, PDE6G, PDE6A, RGS9, PDE6B, ABCA4, RHO
